GO term: cerebellum vasculature morphogenesis
Species: Canis lupus familiaris
Database: Gene Ontology annotations
Description: The process in which the vasculature of the cerebellum is generated and organized.
Identifier: GO:0061301
Parent terms: is a anatomical structure morphogenesis; part of cerebellum development; part of cerebellum vasculature development
Aspect: biological process
Evidence codes: IEA electronic annotation

Genes annotated directly (1):
- FZD4 (frizzled class receptor 4): involved in, IEA
